periodontitis
Homo sapiens, Harmonizome dataset GWASdb SNP-Disease Associations

Inflammation and loss of connective tissues supporting or surrounding the teeth. This may involve any part of the PERIODONTIUM. Periodontitis is currently classified by disease progression (CHRONIC PERIODONTITIS; AGGRESSIVE PERIODONTITIS) instead of age of onset. (From 1999 International Workshop for a Classification of Periodontal Diseases and Conditions, American Academy of Periodontology) (Experimental Factor Ontology, EFO_0000649)

Link: http://jjwanglab.org/gwasdb/gwasdb2/gwasdb2/go_trait/DOID:824
Set type: disease
Association: gene-disease associations by manual GWAS curation
Measurement: genetic association by data aggregation from genome-wide association and other genetic association studies

Genes (51):
- GLT6D1 (glycosyltransferase 6 domain containing 1)
- ADGRE1 (adhesion G protein-coupled receptor E1)
- NKAIN2 (sodium/potassium transporting ATPase interacting 2)
- BIRC5 (baculoviral IAP repeat containing 5)
- TENM2 (teneurin transmembrane protein 2)
- WDR73 (WD repeat domain 73)
- TIMP2 (TIMP metallopeptidase inhibitor 2)
- THSD4 (thrombospondin type 1 domain containing 4)
- LBP (lipopolysaccharide binding protein)
- FBXO38 (F-box protein 38)
- OTOF (otoferlin)
- IGF2R (insulin like growth factor 2 receptor)
- ROBO2 (roundabout guidance receptor 2)
- CSMD1 (CUB and Sushi multiple domains 1)
- ACTN2 (actinin alpha 2)
- UHRF2 (ubiquitin like with PHD and ring finger domains 2)
- ERC2 (ELKS/RAB6-interacting/CAST family member 2)
- ST20 (suppressor of tumorigenicity 20)
- GRID1 (glutamate ionotropic receptor delta type subunit 1)
- TBC1D1 (TBC1 domain family member 1)
- ROCK1P1 (Rho associated coiled-coil containing protein kinase 1 pseudogene 1)
- ACTN1 (actinin alpha 1)
- ETNK2 (ethanolamine kinase 2)
- ERGIC1 (endoplasmic reticulum-golgi intermediate compartment 1)
- SCN2A (sodium voltage-gated channel alpha subunit 2)
- LRP1B (LDL receptor related protein 1B)
- ZNF579 (zinc finger protein 579)
- TGIF1 (TGFB induced factor homeobox 1)
- RBFOX1 (RNA binding fox-1 homolog 1)
- CAMTA1 (calmodulin binding transcription activator 1)
- PSMA8 (proteasome 20S subunit alpha 8)
- KCNJ16 (potassium inwardly rectifying channel subfamily J member 16)
- CCDC13 (coiled-coil domain containing 13)
- NLGN1 (neuroligin 1)
- KDM4B (lysine demethylase 4B)
- HYCC1 (hyccin PI4KA lipid kinase complex subunit 1)
- NPAP1 (nuclear pore associated protein 1)
- GRIK1 (glutamate ionotropic receptor kainate type subunit 1)
- ABCA1 (ATP binding cassette subfamily A member 1)
- NKAIN3 (sodium/potassium transporting ATPase interacting 3)
- GPN1 (GPN-loop GTPase 1)
- IQSEC1 (IQ motif and Sec7 domain ArfGEF 1)
- FOXA1 (forkhead box A1)
- HLA-DOA (major histocompatibility complex, class II, DO alpha)
- HS6ST2 (heparan sulfate 6-O-sulfotransferase 2)
- PTPRT (protein tyrosine phosphatase receptor type T)
- SMURF2 (SMAD specific E3 ubiquitin protein ligase 2)
- FAM135B (family with sequence similarity 135 member B)
- ITGA8 (integrin subunit alpha 8)
- CDH13 (cadherin 13)
- STARD8 (StAR related lipid transfer domain containing 8)
